# GO0010614 negative regulation of cardiac muscle hypertrophy

Organism: Homo sapiens
Source: miEAA, miRWalk GO mature

microRNAs (3):
hsa-miR-30a-5p, hsa-miR-22-3p, hsa-miR-335-5p
